Disease: combined oxidative phosphorylation deficiency 52
Species: Saccharomyces cerevisiae S288C
Database: Alliance of Genome Resources disease annotations
Description: A combined oxidative phosphorylation deficiency characterized by infantile onset, lactic acidemia, hypotonia, respiratory chain complex II and III deficiency, and multisystem organ failure that has material basis in homozygous mutation in the NFS1 gene on chromosome 20q11.
Identifier: DOID:0070425
Synonyms: COXPD52; NFS1-RELATED CONDITION
Parent terms: is a autosomal recessive disease; is a combined oxidative phosphorylation deficiency
Evidence codes: IEA electronic annotation

Associated genes (1):
- NFS1 (cysteine desulfurase): implicated via orthology, IEA based on NFS1 (Hsa)
